Disease: primary ciliary dyskinesia 23
Species: Mus musculus
Database: Rat Genome Database disease ontology annotations
Description: A primary ciliary dyskinesia that is characterized by autosomal recessive inheritance with outer dynein arm defect, respiratory distress and recurrent upper and lower airway infections, and variable occurence of situs inversus and has material basis in homozygous or compound heterozygous mutation in the ARMC4 gene on chromosome 10p.
Identifier: DOID:0110609
Synonyms: CILD23; CILIARY DYSKINESIA, PRIMARY, 23, WITH OR WITHOUT SITUS INVERSUS
Parent terms: is a primary ciliary dyskinesia
Evidence codes: IAGP association of genotype and phenotype; ISO sequence orthology

Genes annotated directly (1):
- Odad2 (outer dynein arm docking complex subunit 2): IAGP from MouseDO; ISO from OMIM; ISO from ClinVar PMID:16199547
